# autosomal recessive nonsyndromic deafness 61

Organism: Danio rerio
Source: Alliance of Genome Resources disease annotations
Evidence codes: IEA electronic annotation

An autosomal recessive nonsyndromic deafness that is characterized by early childhood-onset moderate to severe sensorineural hearing loss and has material basis in mutation in the SLC26A5 gene on chromosome 7q22.

Associated genes (1):
- slc26a5 (solute carrier family 26 member 5): implicated via orthology, IEA based on SLC26A5 (Hsa)

Identifier: DOID:0110513
Synonyms: autosomal recessive deafness 61; AUTOSOMAL RECESSIVE NONSYNDROMIC HEARING LOSS 61; DFNB61
Parent terms: is a autosomal recessive nonsyndromic deafness
